Contactin associated protein family (CNTNAP)
Homo sapiens, HGNC gene groups

References: PMID:29090003.

Identifier: HGNC group 1969
Parent terms: subgroup of Neurexins (NRXN)

Members (7):
- CNTNAP5 (contactin associated protein family member 5)
- CNTNAP3 (contactin associated protein family member 3)
- CNTNAP2 (contactin associated protein 2)
- CNTNAP4 (contactin associated protein family member 4)
- CNTNAP3C (contactin associated protein family member 3C)
- CNTNAP3B (contactin associated protein family member 3B)
- CNTNAP1 (contactin associated protein 1)
